Organism: Rattus norvegicus
Source: Rat Genome Database Pathway Ontology annotations
Evidence codes: IEA electronic annotation

Genes annotated directly: IEA from KEGG (66):
Ifna5 RT1-T24-1 RT1-M10-ps1 Cd40lg RT1-CE4 RT1-T18 RT1-CE13 Faslg RT1-DOb RT1-CE15 RT1-M6-1 RT1-CE10 Cga RT1-CE2 Ifna2 Ifna4 Tg Ifna4l1 RT1-M2 RT1-Ba RT1-N3 Il10 RT1-CE1 Fas RT1-S3
Ifna1 RT1-O1 Tshb RT1-M1-4 RT1-A2 RT1-DMb RT1-M6-2 RT1-N1 RT1-Bb Cd28 Gzmb Tpo Cd80 RT1-Cl RT1-CE16 RT1-DOa RT1-DMa Il4 Cd40 RT1-Da RT1-N2 RT1-A1 RT1-M1-2 RT1-T24-4 RT1-Ha
Cd86 Tshr RT1-CE3 Il2 RT1-A3 RT1-CE5 RT1-M3-1 Il5 RT1-CE12 Prf1 Ctla4 RT1-CE11 RT1-Db1 RT1-CE7 RT1-M4 RT1-CE14

Pathway: autoimmune thyroiditis pathway
Autoimmune thyroid disease (AITD) groups several conditions that are generally relatively mild but that can progress to serious symptoms.
Identifier: PW:0001024
Synonyms: AITD pathway; autoimmune thyroid disease pathway
Parent terms: is a immune system disease pathway
